# cellular response to L-glutamine

Organism: Homo sapiens
Source: Gene Ontology annotations
Aspect: biological process
Evidence codes: IEA electronic annotation

Any process that results in a change in state or activity of a cell (in terms of movement, secretion, enzyme production, gene expression, etc.) as a result of a L-glutamine stimulus.

Genes annotated directly (3):
- CYBA (cytochrome b-245 alpha chain): involved in, IEA
- CYBB (cytochrome b-245 beta chain): involved in, IEA
- PRKN (parkin RBR E3 ubiquitin protein ligase): involved in, IEA

Identifier: GO:1904845
Parent terms: is a cellular response to amino acid stimulus; is a cellular response to nitrogen compound; is a cellular response to oxygen-containing compound; is a response to L-glutamine
